# PDHK3

Organism: Homo sapiens
Source: Harmonizome dataset Kinase Library Tyrosine Kinome Atlas
Set type: kinase
Association: substrate-kinase associations from high-thorughput and low-thoroughput phosphoproteomics data
Measurement: protein expression by mass spectrometry

Genes (100):
CHD3, BRD2, PGRMC2, MCM2, CAPN1, RNF2, PHF14, ZNF513, ALKBH5, TLE3, EPS15, OTUD5, PPP1R8, OSTF1, NEDD4L, AP3B1, SUGP1, AMPD2, RP2, BCKDHA, ZNF280C, HNRNPL, SAMSN1, SLC4A1AP, LETM1,
S100A10, WDR48, PSMB8, ANKRD27, WASHC2A, WASHC2C, LAPTM4A, GAS2L1, PI4K2A, TAGAP, ATRX, TMOD1, ZNF367, ZEB2, ETS1, SDCBP2, CASC3, TUSC2, ARRDC3, NFE2L2, CIT, CLIC5, ETV3, FXN, NOL8,
PRKAB1, SUN2, EPHB6, PRKAR2B, CLK3, NECTIN1, WIPF2, PPP1R15A, PRRG1, ATP5PD, POLR1A, CDC25A, POLR1C, RPRD1B, RIC8A, DIP2B, SLC39A10, CNNM3, ZNF121, GOLIM4, SOX5, CNN1, TAMALIN, RBM17, EPC2,
RBM6, TRIP12, TSC22D2, KRI1, SASH3, STRIP1, SH3GL1, ILF3, C1orf52, ARVCF, IKZF2, PIK3C2B, SYNPO2, RAP1GDS1, POLR1F, ADSL, TSC1, IPO8, CA9, CHGB, MLPH, NOLC1, PDLIM7, IQSEC1, IFT57
